Organism: Saccharomyces cerevisiae S288C
Source: Gene Ontology annotations
Aspect: molecular function
Evidence codes: IBA biological aspect of ancestor; IDA direct assay; IEA electronic annotation; RCA reviewed computational analysis

Genes annotated directly (1):
- BNA2 (dioxygenase BNA2): enables, IDA PMID:21170645; IBA; IEA; RCA (part of NAD+ biosynthetic process; occurs in cytosol; has input dioxygen; has input L-tryptophan zwitterion; has output N-formyl-L-kynurenine zwitterion); 1 more

GO term: indoleamine 2,3-dioxygenase activity
Catalysis of the reaction: D-tryptophan + O2 = N-formyl-D-kynurenine.
Identifier: GO:0033754
Parent terms: is a oxidoreductase activity, acting on single donors with incorporation of molecular oxygen, incorporation of two atoms of oxygen
